Organism: Homo sapiens
Source: Enrichr library BioPlex 2017
Set type: proteins that physically interact with the named protein or belong to its complex
Resource: http://bioplex.hms.harvard.edu/

Genes (23):
ARSG, CCL23, DEFB1, DKK4, DOHH, EGFL6, HLA-DPB1, HOXC9, HYLS1, LIME1, MBP, MIA2, P3H3, PHF7, RPGR, SAXO4, SPINK2, SPINK7, TAFA3, TINAG, TSSC4, VIM, VWCE

Gene set: IDE
